cinnamic acid
Homo sapiens, Harmonizome dataset CTD Gene-Chemical Interactions

A monocarboxylic acid that consists of acrylic acid bearing a phenyl substituent at the 3-position. It is found in Cinnamomum cassia. (Chemical Entities of Biological Interest Ontology, CHEBI_27386)

Link: http://ctdbase.org/detail.go?type=chem&acc=C029010
Set type: chemical
Association: gene-chemical associations by manual literature curation
Measurement: association by literature curation

Genes (16):
- CAT (catalase)
- CYP17A1 (cytochrome P450 family 17 subfamily A member 1)
- CYP2A6 (cytochrome P450 family 2 subfamily A member 6)
- CYP2C19 (cytochrome P450 family 2 subfamily C member 19)
- CYP2C8 (cytochrome P450 family 2 subfamily C member 8)
- CYP2C9 (cytochrome P450 family 2 subfamily C member 9)
- CYP2D6 (cytochrome P450 family 2 subfamily D member 6 (gene/pseudogene))
- CYP2E1 (cytochrome P450 family 2 subfamily E member 1)
- CYP3A4 (cytochrome P450 family 3 subfamily A member 4)
- HCAR2 (hydroxycarboxylic acid receptor 2)
- HSD3B2 (hydroxy-delta-5-steroid dehydrogenase, 3 beta- and steroid delta-isomerase 2)
- TYR (tyrosinase)
- UGT1A10 (UDP glucuronosyltransferase family 1 member A10)
- UGT1A3 (UDP glucuronosyltransferase family 1 member A3)
- UGT1A7 (UDP glucuronosyltransferase family 1 member A7)
- UGT1A8 (UDP glucuronosyltransferase family 1 member A8)
